terfenadine
Homo sapiens, DrugCentral

Targets (24):
- EGFR (epidermal growth factor receptor): pIC50 5.448; kinase
- ADRA2C (adrenoceptor alpha 2C): pKi 6.264; gpcr
- SLC6A3 (solute carrier family 6 member 3): pKi 6.693; transporter
- CHRM1 (cholinergic receptor muscarinic 1): pIC50 5.54; gpcr
- CCR5 (C-C motif chemokine receptor 5): pKi 6.07; gpcr
- ABCB1 (ATP binding cassette subfamily B member 1): pIC50 5.854; transporter
- HRH1 (histamine receptor H1): antagonist; mechanism of action; pKi 8.699; gpcr
- DRD2 (dopamine receptor D2): pKi 5.687; gpcr
- ADRA1D (adrenoceptor alpha 1D): pIC50 5.63; gpcr
- DRD1 (dopamine receptor D1): pKi 5.874; gpcr
- DRD3 (dopamine receptor D3): pKi 6.292; gpcr
- FYN (FYN proto-oncogene, Src family tyrosine kinase): pIC50 5.213; kinase
- KCNH2 (potassium voltage-gated channel subfamily H member 2): pIC50 7.252; ion channel
- ADRA1A (adrenoceptor alpha 1A): pIC50 5.63; gpcr
- HSP90AA1 (heat shock protein 90 alpha family class A member 1): pIC50 5.46; cytosolic other
- HTR2A (5-hydroxytryptamine receptor 2A): pKi 7.137; gpcr
- HTR2B (5-hydroxytryptamine receptor 2B): pKi 7.523; gpcr
- CYP2J2 (cytochrome P450 family 2 subfamily J member 2): pIC50 5.09; enzyme
- TACR2 (tachykinin receptor 2): pKi 6.05; gpcr
- SLC6A2 (solute carrier family 6 member 2): pKi 5.719; transporter
- KCNH1 (potassium voltage-gated channel subfamily H member 1): blocker; pIC50 7.8; ion channel
- HTR2C (5-hydroxytryptamine receptor 2C): pKi 6.19; gpcr
- HTR6 (5-hydroxytryptamine receptor 6): pKi 6.218; gpcr
- ADRA1B (adrenoceptor alpha 1B): pIC50 5.63; gpcr
